# ACGCCAU

Organism: Homo sapiens
Source: miEAA, miRBase Seed family mature

microRNAs (1):
hsa-miR-122-3p
